Compounds and their targets, Probes & Drugs
Organism: Homo sapiens
Each line gives the genes, then the name.

TSHR (biochemical pActivity 5.9) -> WAY-297587
TSHR (biochemical pActivity 5.9) -> Succinic anhydride
TSHR (biochemical pActivity 5.9) -> METHYL ALCOHOL
TSHR (biochemical pActivity 5.9); NPSR1 (biochemical pActivity 4.7) -> PD230028
TSHR (biochemical pActivity 6.0); CYP1A2 (biochemical pActivity 5.3) -> BRD-K71781559
TSHR (biochemical pActivity 6.0); CYP3A4 (biochemical pActivity 4.9) -> NITRAPYRIN
TSHR (biochemical pActivity 6.0); MAPT (biochemical pActivity 4.7) -> PD229244
TSHR (biochemical pActivity 6.1) -> TRICHLOROETHANE
TSHR (biochemical pActivity 6.1) -> WAY-299750
TSHR (biochemical pActivity 6.1); CYP3A4 (biochemical pActivity 4.6); REP (biochemical pActivity 5.64) -> PD216909
TSHR (biochemical pActivity 6.1); FTL (biochemical pActivity 4.3) -> PD233076
TSHR (biochemical pActivity 6.1); LEF (biochemical pActivity 5.3); HPGD (biochemical pActivity 4.55) -> PD229767
TSHR (biochemical pActivity 6.1); MAPT (biochemical pActivity 5.68); LEF (biochemical pActivity 5.4) -> PD231809
TSHR (biochemical pActivity 6.2) -> DIMETHYL SUCCINATE
TSHR (biochemical pActivity 6.3) -> NSC402059
TSHR (biochemical pActivity 6.3) -> BENZOTRIAZOLE
TSHR (biochemical pActivity 6.3); AMPC (biochemical pActivity 5.5) -> PD226460
TSHR (biochemical pActivity 6.3); MAPK1 (biochemical pActivity 4.4); LMNA (biochemical pActivity 5.2) -> WAY-627583
TSHR (biochemical pActivity 6.5) -> PD225946
TSHR (biochemical pActivity 6.9) -> CHLOROBENZENE
TSHR (biochemical pActivity 7.0); ALDH1A1 (biochemical pActivity 4.35) -> PD227308
TSHR (biochemical pActivity 7.0); CASP1 (biochemical pActivity 4.4) -> Analben
TSHR (biochemical pActivity 7.1) -> PD227338
TSHR (biochemical pActivity 7.3); LEF (biochemical pActivity 4.6) -> N-NITROSODIETHYLAMINE
TSHR (biochemical pActivity 7.5); SMN1 (biochemical pActivity 6.25) -> PD227380
TSHR (biochemical pActivity 7.6); CASP1 (biochemical pActivity 4.4); TRPA1 (activator; biochemical pActivity 4.6) -> methyl isocyanate
TSHR (biochemical pActivity 7.7) -> BENZYL ALCOHOL
TSHR (biochemical pActivity 7.9) -> hexan-1-ol
TSHR (biochemical pActivity 8.3); ALDH1A1 (biochemical pActivity 4.55) -> PD196686
TSHR (biochemical pActivity 8.4); BHMT (substrate; drug target); BHMT2 (substrate; drug target) -> N,N,N-trimethylglycinium
TSHR (cellular pActivity 4.91) -> VAK14 HCl
TSHR (cellular pActivity 5.46) -> NCGC00229600
TSHR (cellular pActivity 5.64) -> ML224
TSHR (cellular pActivity 6.27) -> MS438
TSHR (cellular pActivity 6.89) -> MS437
TSPO (agonist) -> S-8510
TSPO (agonist) -> DEXTOFISOPAM
TSPO (agonist) -> LIREQUINIL
TSPO (antagonist; drug target) -> ONO-2952
TSPO (binding agent, agonist; biochemical pActivity 8.07; cellular pActivity 7.84; drug target) -> EMAPUNIL
